FGFR2 (fibroblast growth factor receptor 2)
Homo sapiens, KEA3, mentha library

Content: binding partners from mentha

Interacting proteins (87):
- ANOS1 (anosmin 1)
- APP (amyloid beta precursor protein)
- BCL11A (BCL11 transcription factor A)
- BEX1 (brain expressed X-linked 1)
- BEX2 (brain expressed X-linked 2)
- CBL (Cbl proto-oncogene)
- CCDC120 (coiled-coil domain containing 120)
- CCN2 (cellular communication network factor 2)
- CD44 (CD44 molecule (IN blood group))
- CD83 (CD83 molecule)
- CDC50B (cell division cycle 50 P4-ATPase accessory subunit B)
- CEP295 (centrosomal protein 295)
- CHERP (calcium homeostasis endoplasmic reticulum protein)
- CTDSP1 (CTD small phosphatase 1)
- CTDSPL (CTD small phosphatase like)
- DNAJC30 (DnaJ heat shock protein family (Hsp40) member C30)
- DUSP14 (dual specificity phosphatase 14)
- ERRFI1 (ERBB receptor feedback inhibitor 1)
- FAM171B (family with sequence similarity 171 member B)
- FCGRT (Fc gamma receptor and transporter)
- FGF1 (fibroblast growth factor 1)
- FGF10 (fibroblast growth factor 10)
- FGF17 (fibroblast growth factor 17)
- FGF2 (fibroblast growth factor 2)
- FGF23 (fibroblast growth factor 23)
- FGF3 (fibroblast growth factor 3)
- FGF5 (fibroblast growth factor 5)
- FGF6 (fibroblast growth factor 6)
- FGF7 (fibroblast growth factor 7)
- FGF8 (fibroblast growth factor 8)
- FGF9 (fibroblast growth factor 9)
- FGFR1 (fibroblast growth factor receptor 1)
- FGFR2 (fibroblast growth factor receptor 2)
- FGFR3 (fibroblast growth factor receptor 3)
- FRS2 (fibroblast growth factor receptor substrate 2)
- FYN (FYN proto-oncogene, Src family tyrosine kinase)
- GAPVD1 (GTPase activating protein and VPS9 domains 1)
- GLCE (glucuronic acid epimerase)
- GOLGA3 (golgin A3)
- GRB2 (growth factor receptor bound protein 2)
- HGS (hepatocyte growth factor-regulated tyrosine kinase substrate)
- HOXC6 (homeobox C6)
- IFFO2 (intermediate filament family orphan 2)
- IP6K1 (inositol hexakisphosphate kinase 1)
- ITGA5 (integrin subunit alpha 5)
- KIDINS220 (kinase D interacting substrate 220)
- LAPTM4B (lysosomal protein transmembrane 4 beta)
- LITAF (lipopolysaccharide induced TNF factor)
- LRRK1 (leucine rich repeat kinase 1)
- LYN (LYN proto-oncogene, Src family tyrosine kinase)
- MRAP2 (melanocortin 2 receptor accessory protein 2)
- MTA3 (metastasis associated 1 family member 3)
- MTMR3 (myotubularin related protein 3)
- NECTIN1 (nectin cell adhesion molecule 1)
- NEDD4 (NEDD4 E3 ubiquitin protein ligase)
- PDLIM2 (PDZ and LIM domain 2)
- PGR (progesterone receptor)
- PIK3R1 (phosphoinositide-3-kinase regulatory subunit 1)
- PKM (pyruvate kinase M1/2)
- PKP4 (plakophilin 4)
- PLCG1 (phospholipase C gamma 1)
- PPM1A (protein phosphatase, Mg2+/Mn2+ dependent 1A)
- PTPN11 (protein tyrosine phosphatase non-receptor type 11)
- PTPN12 (protein tyrosine phosphatase non-receptor type 12)
- PTPN6 (protein tyrosine phosphatase non-receptor type 6)
- PTPRR (protein tyrosine phosphatase receptor type R)
- RASL10B (RAS like family 10 member B)
- RHOBTB2 (Rho related BTB domain containing 2)
- RPS6KA1 (ribosomal protein S6 kinase A1)
- RPS6KA2 (ribosomal protein S6 kinase A2)
- RPS6KA3 (ribosomal protein S6 kinase A3)
- S100A14 (S100 calcium binding protein A14)
- SDC2 (syndecan 2)
- SIGLECL1 (SIGLEC family like 1)
- SLC9A6 (solute carrier family 9 member A6)
- SNX22 (sorting nexin 22)
- SNX24 (sorting nexin 24)
- STAT3 (signal transducer and activator of transcription 3)
- STAT5A (signal transducer and activator of transcription 5A)
- STAT5B (signal transducer and activator of transcription 5B)
- TFF1 (trefoil factor 1)
- TSPAN3 (tetraspanin 3)
- U2SURP (U2 snRNP associated SURP domain containing)
- UBE4A (ubiquitination factor E4A)
- UBXN4 (UBX domain protein 4)
- XPR1 (xenotropic and polytropic retrovirus receptor 1)
- YWHAZ (tyrosine 3-monooxygenase/tryptophan 5-monooxygenase activation protein zeta)
